Organism: Escherichia coli K-12
Source: Gene Ontology annotations
Aspect: molecular function
Evidence codes: IBA biological aspect of ancestor; IDA direct assay; IEA electronic annotation

Genes annotated directly (1):
- miaA: enables, IDA PMID:4341485; IEA; IBA

GO term: tRNA dimethylallyltransferase activity
Catalysis of the reaction: adenosine(37) in tRNA + dimethylallyl diphosphate = N(6)-dimethylallyladenosine(37) in tRNA + diphosphate.
Identifier: GO:0052381
Synonyms: dimethylallyl-diphosphate:tRNA dimethylallyltransferase activity; tRNA N6-adenosine-37 dimethylallyltransferase activity
Parent terms: is a transferase activity, transferring alkyl or aryl (other than methyl) groups; is a catalytic activity, acting on a tRNA
